Gene set: PMC4721115-13148 2016 171 MOESM1 ESM.xlsx-SOM Table 7-Gene Symbol GRHL3
Species: Homo sapiens
Database: Enrichr library Rummagene transcription factors
Study: PMC4721115
Set type: gene sets mined from supplementary tables of open-access papers
Resource: https://rummagene.com/

Genes (85):
- ADCY4 (adenylate cyclase 4)
- ADGRD1 (adhesion G protein-coupled receptor D1)
- ADPRHL1 (ADP-ribosylhydrolase like 1)
- ANXA5 (annexin A5)
- BAG6 (BAG cochaperone 6)
- BDKRB2 (bradykinin receptor B2)
- BEGAIN (brain enriched guanylate kinase associated)
- BRSK2 (BR serine/threonine kinase 2)
- CATSPER4 (cation channel sperm associated 4)
- CCNA1 (cyclin A1)
- CDH13 (cadherin 13)
- CDKL5 (cyclin dependent kinase like 5)
- CFAP46 (cilia and flagella associated protein 46)
- CYP2W1 (cytochrome P450 family 2 subfamily W member 1)
- DDR1 (discoidin domain receptor tyrosine kinase 1)
- DSCAML1 (DS cell adhesion molecule like 1)
- EHMT2 (euchromatic histone lysine methyltransferase 2)
- FOXG1 (forkhead box G1)
- FOXK1 (forkhead box K1)
- FRMD4A (FERM domain containing 4A)
- GADL1 (GAD like acidic amino acid decarboxylase 1)
- GET1 (guided entry of tail-anchored proteins factor 1)
- GTF2H4 (general transcription factor IIH subunit 4)
- HIVEP3 (HIVEP zinc finger 3)
- HLA-DMA (major histocompatibility complex, class II, DM alpha)
- HLA-DQA1 (major histocompatibility complex, class II, DQ alpha 1)
- HLA-DQA2 (major histocompatibility complex, class II, DQ alpha 2)
- HLA-DQB1 (major histocompatibility complex, class II, DQ beta 1)
- HLA-DQB2 (major histocompatibility complex, class II, DQ beta 2)
- HLA-DRB1 (major histocompatibility complex, class II, DR beta 1)
- HLA-DRB3 (major histocompatibility complex, class II, DR beta 3)
- HLA-DRB4 (major histocompatibility complex, class II, DR beta 4)
- HLA-DRB5 (major histocompatibility complex, class II, DR beta 5)
- HOXA5 (homeobox A5)
- HSPB6 (heat shock protein family B (small) member 6)
- HTR2A (5-hydroxytryptamine receptor 2A)
- KCTD12 (potassium channel tetramerization domain containing 12)
- KLF11 (KLF transcription factor 11)
- LRRC2 (leucine rich repeat containing 2)
- MAML2 (mastermind like transcriptional coactivator 2)
- MYT1L (myelin transcription factor 1 like)
- NCOR2 (nuclear receptor corepressor 2)
- NUDT12 (nudix hydrolase 12)
- PCGF3 (polycomb group ring finger 3)
- PDE4D (phosphodiesterase 4D)
- PIWIL2 (piwi like RNA-mediated gene silencing 2)
- PNLDC1 (PARN like ribonuclease domain containing exonuclease 1)
- POU2AF1 (POU class 2 homeobox associating factor 1)
- PRDM8 (PR/SET domain 8)
- PRSS22 (serine protease 22)
- PTPRN2 (protein tyrosine phosphatase receptor type N2)
- RADIL (Rap associating with DIL domain)
- REEP4 (receptor accessory protein 4)
- RFPL1 (ret finger protein like 1)
- RFPL2 (ret finger protein like 2)
- RFPL3 (ret finger protein like 3)
- RFPL4A (ret finger protein like 4A)
- RFPL4AL1 (ret finger protein like 4A like 1)
- RGMA (repulsive guidance molecule BMP co-receptor a)
- RIC3 (RIC3 acetylcholine receptor chaperone)
- RNF39 (ring finger protein 39)
- RPS6KA2 (ribosomal protein S6 kinase A2)
- RPTOR (regulatory associated protein of MTOR complex 1)
- S100A6 (S100 calcium binding protein A6)
- SEPTIN9 (septin 9)
- SFRP2 (secreted frizzled related protein 2)
- SH3PXD2B (SH3 and PX domains 2B)
- SIAH3 (siah E3 ubiquitin protein ligase family member 3)
- SLC17A7 (solute carrier family 17 member 7)
- SMAD9 (SMAD family member 9)
- SORD (sorbitol dehydrogenase)
- SRPK3 (SRSF protein kinase 3)
- STK32C (serine/threonine kinase 32C)
- TBCD (tubulin folding cofactor D)
- TEX29 (testis expressed 29)
- TMEM240 (transmembrane protein 240)
- TNFAIP2 (TNF alpha induced protein 2)
- TNFAIP8 (TNF alpha induced protein 8)
- TNXA (tenascin XA (pseudogene))
- TNXB (tenascin XB)
- TRAPPC9 (trafficking protein particle complex subunit 9)
- TRIM15 (tripartite motif containing 15)
- UBD (ubiquitin like modifier D)
- ZFAND2A (zinc finger AN1-type containing 2A)
- ZFYVE28 (zinc finger FYVE-type containing 28)
